Organism: Homo sapiens
Source: miEAA, NPInter mature

microRNAs (15):
- hsa-miR-1236-3p
- hsa-miR-2113
- hsa-miR-29a-3p
- hsa-miR-29b-2-5p
- hsa-miR-29c-3p
- hsa-miR-3065-3p
- hsa-miR-3166
- hsa-miR-362-3p
- hsa-miR-4257
- hsa-miR-4280
- hsa-miR-500a-3p
- hsa-miR-501-3p
- hsa-miR-505-3p
- hsa-miR-588
- hsa-miR-603

microRNA set: PHYHD1
